gga-miR-6656-5p
Gallus gallus, miRDB v6.0

Method: targets predicted by MirTarget, scored from 50 to 100; a score above 80 is most likely real

Predicted targets, score 80 to 90 (81):
LIMK2, L3MBTL4, GIMAP8, ACLY, CBP8W2A, CBP8V2A, STIM2, GRM7, ARL16, RCSD1, PTP4A3, ZNF608, SLC38A6, ATG9A, SGIP1, UHMK1, KANSL3, RFWD2, FHL3, SMG6, C1QL4, TMCO4, LYSMD4, ZNF385C, PRKCA,
PUM1, FAM234B, SV2B, TXLNA, PMLL, KCNMB2, RAD23B, ASB10, WASF3L, PROX2, CBX1, COMMD5, SNPH, SLCO5A1, BTBD11, GSS, RAVER2, ZNF710, DDHD2, AHR2, SPECC1, HINFP, TNPO1, KLHL36, ST8SIA2,
ITM2C, MTA1, LANCL3, AP2B1, BIN1, LOC776275, CLCN6, LOC770492, TFAP2A, FBXO18, ABCA2, C2orf72, GATSL2, VSX2, FEM1C, C6orf89, PIPOX, FAM102A, WDTC1, MN1, KIF21B, SLC7A14, PXDNL, ORMDL1, RXFP2,
TPRA1, RAD51B, PDLIM7, LARGE1, SOX5, NR5A1

Predicted targets, score 90 to 100 (21):
SOGA1, NFASC, PRPF4B, HECTD1, CLSTN1, ANGPTL4, RADIL, ENTREP2, IGDCC3, P4HA1, DEF8, MYO1G, CARMIL1, EFNB1, ATXN1L, SLC35A4, DHRS13, SCN2B, RFLNA, ADARB2, ALDH3A2

Transcript models since retired from RefSeq, score 80 or more (85):
XM_015299193, XM_015299569, XM_015287622, XM_015299477, NM_001277771, XM_015283583, XM_015289119, XM_015291111, XM_015295773, XM_417632, XM_015299455, XM_015287545, XM_004949695, XM_015298909, XM_004947749, XM_015273089, XM_015298908, XM_015292625, XM_015292626, XM_015299478, XM_417742, XM_015287687, XM_015291112, XM_015298910, XM_015296119,
XM_015291041, XM_015289856, XM_015287152, XM_015291105, XM_015298912, XM_015296441, XM_015275687, XM_015275685, XM_015283696, XM_015291104, XM_015291110, XM_015298911, XM_015275217, XM_015299243, XM_015283532, XM_004944270, XM_425084, XM_015297740, XM_015297033, XM_015275218, XM_015275220, XM_015296442, XM_015283709, XM_015297741, XM_015299246,
XM_015275221, XM_004947485, XM_015289122, XM_015275684, XM_015276954, XM_015299200, XM_015298907, XM_015281308, XM_015279494, XM_015297420, XM_015290204, XM_004950926, XM_015291102, XM_015297773, XM_015293825, XM_015275686, XM_015289123, XM_015299209, XM_015287624, XM_015275222, XM_015281096, XM_015296440, XM_015299245, XM_015291107, XM_015290218,
XM_004944269, XM_015298905, XM_015299253, XM_015290225, XM_015291103, XM_015287623, XM_015298904, NM_001031607, XM_015299244, XM_015296438
